Disease: immunodeficiency 51
Species: Homo sapiens
Database: GenCC gene-disease validity submissions
Identifier: MONDO:0013500

Genes (1):
- IL17RA (interleukin 17 receptor A): limited (autosomal recessive, Ambry Genetics); strong (autosomal recessive, Labcorp Genetics (formerly Invitae)) PMID:21350122 PMID:26607704; strong (autosomal recessive, PanelApp Australia) PMID:21350122 PMID:27930337
